ZNF229 (zinc finger protein 229)
Homo sapiens, ChEA3 tissue library, urinary

Content: genes co-expressed with the factor in samples of this tissue

Co-expressed genes (300):
ZNF354C, ZNF560, ZIK1, ZNF112, AC084219.2, ZNF418, STT3B, ZNF518B, SEMA3D, CMTR2, ZNF260, ZNF614, ZNF772, SOCS6, ZFP28, ZNF723, TSPYL5, ZNF140, MTCO3P10, ZNF132, PLAG1, RP11-1360M22.2, MTCYBP29, ZNF285, GUSBP12,
RP11-810K23.6, OR11J5P, ZNF300, FAR2, RP11-294C11.8, ZNF730, PRSS3P2, RP11-294C11.9, AC006116.27, JADE3, RP11-294C11.3, MIER3, AC171558.3, ZNF572, CUL7, LAMC1, AC171558.1, VCX, RP11-928F19.3, RHOBTB3, LEMD3, ALG10B, ADGRA3, RARRES2P8, TIA1,
RP11-294C11.1, ZNF84, MFAP3, VCX3B, ZNF733P, ZC3H11A, FRAS1, OR4Q1P, DPY19L3, ZNF254, RP11-313J2.1, OR4H6P, RYK, ARMC3, SAMTOR, ZNF880, ZNF45, ARHGAP28, RP11-1217F2.21, TRHDE, FLRT3, ZNF479, EPB41L5, C2orf69P1, FBN2,
RAB11FIP2, ZNF12, HS2ST1, ADGRL3, NOTCH2, ZNF197, COG6, PPP4R3C, MARCKS, SUCO, ZNF304, RP11-1217F2.19, OPCML, RP11-1217F2.22, ZNF542P, TATDN2P3, ERBB4, LRIF1, YAP1, OR11K1P, LAMB1, RP11-366M4.14, FCRLA, GUCA2A, RP11-983G14.5,
PTPRG, TCF12, EPHA4, PCDH18, FSTL5, ZNF181, VN1R28P, RP11-738O11.13, RP11-294C11.10, SLC12A2, ZNF43, ATRN, DSEL, URI1, ZNF441, BEND6, ZNF776, TMEM254, OR1J4, RP11-1217F2.17, IGLVV-58, TENM4, MAP3K1, ENC1, FAT4,
VCX3A, FREM2, FAM111B, PGM3, TRIM32, SEPTIN11, CHM, TP53BP1, LIPG, RP11-958N24.2, DYNC1LI2, ZNF613, ZNF222, TMEM167A, ZNF627, ZNF813, PRRC1, MEX3C, FCRLB, HYDIN, ZSCAN20, ZNF436, PIK3C3, TMEM184C, SMAD4,
CTC-360J11.5, SEL1L, PYGO1, LAMA1, USP46, ZNF559-ZNF177, ATP2C1, SMAD5, BMP6P1, ZNF726, ZNF133, FMO9P, PCDHGA9, POLI, SLC2A10, ZNF214, ZNF502, PPP1R9A, AC019185.2, KHNYN, ZNF664, NEDD9, SULT1E1, ZNF649, RP11-10F11.3,
ATP9A, ZNF555, RP11-313I2.13, CSRNP3, VN1R32P, KLHDC10, GXYLT1, OR51P1P, GRIN2A, ITPRID2, HYOU1, ZNF823, EPM2AIP1, NEK11, AC104532.2, ZNF510, LCA5, FNDC11, RFPL4AP5, ZNF300P1, ZNF253, AC103563.3, LDAH, ROBO2, VN1R69P,
HSFY1, RASSF8, ZNF845, ZNF525, ZNF610, ZNF704, SCARB2, ZNF491, FREM1, BNIP2, RP11-294C11.11, LIG4, RBAK, NF1P9, ZNF734P, CCNYL2, CMTM6, ZFP30, TMTC2, YPEL4, WARS2P1, OR51L1, MTND4P4, ZNF770, RNF144A,
SPAG6, USP6NL, ZNF75D, NKAIN2, MAP4K3, SESN3, RP11-488L18.4, TEX26, BBS10, FRG1FP, BMF, ZBTB1, TMEM106B, PTPRO, CCDC144NL, GFPT1, ZNF607, ADAMTS16, N4BP2, KRTAP4-1, SPEF2, PEG10, ZNF582, GUSBP10, PLEKHF1,
ZNF616, KRT20, OR1Q1, ZNF623, ZFYVE9, SLFN12, PCDHB5, RP11-1217F2.18, ZNF780A, ZNF135, SLC38A4, MBD1, SPAST, PRSS2, ZNF736, POLR2M, ANKS1A, PCMTD2, ZNF263, ZNF257, EDNRA, MCFD2, KRT37, GLCE, ZNF519P3,
MTND2P6, DLG5, PXYLP1, ZNF223, ATE1, ZNF681, TMEM26, BIVM-ERCC5, WDR19, IFT80, ATXN7L3B, MEIS3P2, ZNF594, PRXL2A, ZNF732, TM9SF3, TAB3, OR10D5P, SOWAHB, ZNF468, TBC1D9, ZNF41, GPR161, RP11-244H18.4, MLH1
